Phenotype: inviable multinucleate aseptate vegetative cell
Species: Schizosaccharomyces pombe
Database: PomBase single-locus phenotype annotations
Description: A cell morphology phenotype in which a vegetative cell is inviable, has no septum, and contains more than one nucleus.
Identifier: FYPO:0004106
Synonyms: inviable multinucleate aseptate cell during vegetative growth; lethal; multinucleate aseptate vegetative cell; multinucleate aseptate inviable vegetative cell
Parent terms: is a multinucleate vegetative cell; is a inviable aseptate vegetative cell
Child terms with annotated genes: inviable elongated multinucleate aseptate vegetative cell (18); inviable binucleate aseptate cell with mitotic cell cycle arrest before cell separation (4)

Genes whose perturbation gives this phenotype (1):
- dma1 (mitotic spindle checkpoint ubiquitin ligase Dma1): dma1+ (wild_type, Overexpression, microscopy) PMID:12479804

Further genes annotated to more specific terms (20):
adf1, bgs1, byr4, cdc11, cdc12, cdc15, cdc3, cdc4, cdc7, cdc8, clp1, etd1, mob1, plo1, ppc89, rng2, rng3, sid2, sid4, spg1
